# tripeptide aminopeptidase activity

Organism: Bos taurus
Source: Gene Ontology annotations
Aspect: molecular function
Evidence codes: IEA electronic annotation

Catalysis of the hydrolysis of a single N-terminal amino acid residue from a tripeptide.

Genes annotated directly (1):
- LTA4H (leukotriene A4 hydrolase): enables, IEA

Identifier: GO:0045148
Synonyms: aminotripeptidase activity; peptidase T
Parent terms: is a aminopeptidase activity; is a tripeptidase activity
